Organism: Homo sapiens
Source: Enrichr library Orphanet Augmented 2021
Set type: genes associated with a disease
Resource: http://www.orphadata.org/

Genes (101):
ACTL6B, AGRN, AMOTL2, ARHGAP36, ARHGAP39, ASCL1, B4GALNT4, BCAR1, BOK, C2CD4C, CACNB3, CACNG4, CAMK2N1, CAMK2N2, CAMSAP3, CBARP, CDK5R2, CELF3, CELSR2, CNIH2, CRABP1, CTNND2, CTXN1, DAB2IP, DDR1,
DIO3, DRD2, DSCAM, EFNB2, EFNB3, EPHB3, ETNK2, FAM131C, FAM171A2, FJX1, FOXO6, GPC1, GPR139, GPR39, HGFAC, IGFBPL1, IGSF3, IGSF9, INHA, IRX2-DT, KCNF1, KIF12, L1CAM, LAMA5, LEMD1,
LHX5, LRATD1, LRRC10B, LRRC73, MAL2, MAPK15, MEIS3, MMP15, NKAIN1, NMNAT2, NYAP1, OBSL1, PALM3, PCDHA1, PCDHA11, PCDHA12, PCDHA2, PCDHA6, PCDHA7, PCDHB10, PLEKHA6, PLPPR5, PLXNB1, PPFIA3, PRPH,
PRR36, PTPRF, SCRT1, SDC1, SEMA3F, SEZ6L2, SHANK2, SHROOM2, SLC18A3, SLC4A3, SLITRK6, SOX9, SPTBN2, SRMS, SRRM3, SYT7, TAGLN3, TH, TMEM132A, TMEM198, TTBK1, TUBB3, UPK2, VGF, VPS37D,
WNT7B

Gene set: Autosomal recessive dopa-responsive dystonia ORPHA:101150
